developmental and epileptic encephalopathy 85
Danio rerio, Alliance of Genome Resources disease annotations

A developmental and epileptic encephalopathy characterized by onset of severe refractory seizures in the first year of life, global developmental delay with impaired intellectual development and poor or absent speech, and dysmorphic facial features that has material basis in heterozygous mutation in the SMC1A gene on chromosome Xp11.

Identifier: DOID:0070380
Synonyms: DEE85; developmental and epileptic encephalopathy-85 with or without midline brain defects; early infantile epileptic encephalopathy 85; early infantile epileptic encephalopathy 85, with or without midline brain defects; EIEE85
Parent terms: is a early infantile epileptic encephalopathy; is a X-linked dominant disease; is a developmental and epileptic encephalopathy
Evidence codes: IEA electronic annotation

Associated genes (2):
- smc1al (structural maintenance of chromosomes 1A, like): implicated via orthology, IEA based on SMC1A (Hsa)
- smc1a (structural maintenance of chromosomes 1A): implicated via orthology, IEA based on SMC1A (Hsa)
